# cellular response to UV

Organism: Danio rerio
Source: Gene Ontology annotations
Aspect: biological process
Evidence codes: IDA direct assay; IEA electronic annotation; ISS sequence or structural similarity

Any process that results in a change in state or activity of a cell (in terms of movement, secretion, enzyme production, gene expression, etc.) as a result of an ultraviolet radiation (UV light) stimulus. Ultraviolet radiation is electromagnetic radiation with a wavelength in the range of 10 to 380 nanometers.

Genes annotated directly (7):
- aurkb (aurora kinase B): involved in, ISS
- cops9 (COP9 signalosome subunit 9): involved in, ISS
- cul4a (cullin 4A): involved in, IEA
- ddb2 (damage specific DNA binding protein 2): involved in, IEA
- mapk14a (mitogen-activated protein kinase 14a): involved in, IDA PMID:10995439
- mapk14b (mitogen-activated protein kinase 14b): involved in, ISS PMID:10995439
- mettl3 (methyltransferase like 3): involved in, ISS

Further genes annotated to more specific terms (1):
pold3

Identifier: GO:0034644
Synonyms: cellular response to ultraviolet light stimulus; cellular response to ultraviolet radiation stimulus; cellular response to UV light stimulus; cellular response to UV radiation stimulus
Parent terms: is a response to UV; is a cellular response to light stimulus
Child terms with annotated genes: UV-damage excision repair (1)
